Organism: Xenopus tropicalis
Source: Xenbase phenotype annotations

Genes whose perturbation gives this phenotype (1):
- hif1a (hypoxia inducible factor 1 subunit alpha): morpholino injection PMID:35065905

Phenotype: decreased cell migration in branchial crest
A decreased occurrence of cell migration in branchial crest.
Identifier: XPO:0133383
